Organism: Danio rerio
Source: Gene Ontology annotations
Aspect: molecular function
Evidence codes: IBA biological aspect of ancestor; IEA electronic annotation; IPI physical interaction

Genes annotated directly (5):
- tbx5a (T-box transcription factor 5a): enables, IPI with kctd10 (has input kctd10) PMID:24430697
- zfpm2a (zinc finger protein, FOG family member 2a): enables, IEA; IBA
- tnni3k (TNNI3 interacting kinase): enables, IBA
- cdkn2d (cyclin dependent kinase inhibitor 2D): enables, IBA
- wwp2 (WW domain containing E3 ubiquitin protein ligase 2): enables, IBA; IEA

Genes annotated directly: enables, IEA (5):
kdm1a, mlx, sin3aa, sin3ab, zfpm1

Further genes annotated to more specific terms (24):
- bcl10 (BCL10 immune signaling adaptor)
- cnot1 (CCR4-NOT transcription complex, subunit 1)
- commd6 (COMM domain containing 6)
- ctnnb1 (catenin beta 1)
- faf1 (Fas associated factor 1)
- jupa (junction plakoglobin a)
- jupb (junction plakoglobin b)
- lrif1 (ligand dependent nuclear receptor interacting factor 1)
- med1 (mediator complex subunit 1)
- med1l (mediator complex subunit 1-like)
- ncoa1 (nuclear receptor coactivator 1)
- ncoa2 (nuclear receptor coactivator 2)
- ncoa3 (nuclear receptor coactivator 3)
- ncor1 (nuclear receptor corepressor 1)
- nfkbiaa (nuclear factor of kappa light polypeptide gene enhancer in B-cells inhibitor, alpha a)
- nr0b2a (nuclear receptor subfamily 0, group B, member 2a)
- nr4a3 (nuclear receptor subfamily 4, group A, member 3)
- nsd1a (nuclear receptor binding SET domain protein 1a)
- nsd1b (nuclear receptor binding SET domain protein 1b)
- pagr1 (PAXIP1 associated glutamate-rich protein 1)
- prkcbb (protein kinase C, beta b)
- runx2b (RUNX family transcription factor 2b)
- smarce1 (SWI/SNF related BAF chromatin remodeling complex subunit E1)
- tacc1 (transforming, acidic coiled-coil containing protein 1)

GO term: RNA polymerase II-specific DNA-binding transcription factor binding
Binding to a sequence-specific DNA binding RNA polymerase II transcription factor, any of the factors that interact selectively and non-covalently with a specific DNA sequence in order to modulate transcription.
Identifier: GO:0061629
Synonyms: RNA polymerase II sequence-specific DNA binding transcription factor binding; RNA polymerase II sequence-specific DNA-binding transcription factor binding
Parent terms: is a DNA-binding transcription factor binding
Child terms with annotated genes: nuclear receptor binding (20); NF-kappaB binding (4)
